# neuropeptide Y receptor activity

Organism: Danio rerio
Source: Gene Ontology annotations
Aspect: molecular function
Evidence codes: IEA electronic annotation

Combining with neuropeptide Y to initiate a change in cell activity.

Genes annotated directly: enables, IEA (6):
- npy8ar (neuropeptide Y receptor Y8a)
- npy1r (neuropeptide Y receptor Y1)
- gpr83 (G protein-coupled receptor 83)
- qrfprb (pyroglutamylated RFamide peptide receptor b)
- npy2rl (neuropeptide Y receptor Y2, like)
- npy2r (neuropeptide Y receptor Y2)

Identifier: GO:0004983
Parent terms: is a neuropeptide receptor activity
Child terms with annotated genes: peptide YY receptor activity (2)
